Gene list: Male Germ Cell Nucleus (GO:0001673)
Species: Homo sapiens
Database: Enrichr library GO Cellular Component 2026
Set type: genes annotated to a Gene Ontology cellular component
Resource: http://www.geneontology.org/

Genes (17):
- DYNC1H1 (dynein cytoplasmic 1 heavy chain 1)
- DYNC2H1 (dynein cytoplasmic 2 heavy chain 1)
- DYNLRB2 (dynein light chain roadblock-type 2)
- DYNLL1 (dynein light chain LC8-type 1)
- DYNLT3 (dynein light chain Tctex-type 3)
- DYNC1LI1 (dynein cytoplasmic 1 light intermediate chain 1)
- DYNC1LI2 (dynein cytoplasmic 1 light intermediate chain 2)
- DYNC2I1 (dynein 2 intermediate chain 1)
- DYNLL2 (dynein light chain LC8-type 2)
- SYCP1 (synaptonemal complex protein 1)
- DYNLT2B (dynein light chain Tctex-type 2B)
- TNP1 (transition protein 1)
- DYNC1I2 (dynein cytoplasmic 1 intermediate chain 2)
- DYNC2LI1 (dynein cytoplasmic 2 light intermediate chain 1)
- DYNC2I2 (dynein 2 intermediate chain 2)
- DYNC1I1 (dynein cytoplasmic 1 intermediate chain 1)
- DYNLT1 (dynein light chain Tctex-type 1)
